Progressive Familial Intrahepatic Cholestasis 13
Rattus norvegicus, Rat Genome Database disease ontology annotations

An autosomal recessive ciliopathy characterized by onset of progressive liver dysfunction due to intrahepatic and biliary cholestasis. Caused by homozygous mutation in the PSKH1 gene in chromosome 16q22.

Identifier: DOID:9009191
Synonyms: Maddirevula-Shagrani-Ji syndrome; PFIC13
Parent terms: is a progressive familial intrahepatic cholestasis
Evidence codes: ISO sequence orthology

Genes annotated directly (1):
- Pskh1 (protein serine kinase H1): ISO from OMIM; ISO from ClinVar PMID:25741868
